mitotic spindle formation (spindle phase two)
Candidozyma auris, Gene Ontology annotations

The spindle organization process in which the spindle is maintained at a constant length during mitotic metaphase.

Identifier: GO:0140641
Synonyms: metaphase spindle stability; metaphase spindle stabilization
Parent terms: is a mitotic spindle assembly
Aspect: biological process
Evidence codes: IEA electronic annotation

Genes annotated directly (1):
- B9J08_003034: acts upstream of or within, IEA
